Lyase unspecific (LYA)
Therapeutic Target Database, clinical trial target



Drugs by highest clinical status
Phase 1: YM-116 (inhibitor)
